ZNF772 (Homo sapiens): relations recorded in curated interaction databases

ZNF772 interacts with CUL3 (BioGRID) [PMID 35563538]; DDX39A (BioGRID) [PMID 32393512]; INSIG1 (BioGRID) [PMID 32322062]; INSIG2 (BioGRID) [PMID 32322062]; MEOX2 (BioGRID) [PMID 32296183]; MOV10 (BioGRID) [PMID 22658674]; PEX5 (IntAct/BioGRID) [PMID 25416956]; VIRMA (BioGRID) [PMID 29507755].